calcium ion binding (GO:0005509) (part 2 of 2)
Homo sapiens, miEAA, GO Annotations indirect mature

microRNAs, continued:
hsa-miR-3682-5p, hsa-miR-4507, hsa-miR-4685-3p, hsa-miR-3152-5p, hsa-miR-4735-3p, hsa-miR-4421, hsa-miR-34a-3p, hsa-miR-6822-3p, hsa-miR-4433a-3p, hsa-miR-324-5p, hsa-miR-6165, hsa-miR-204-3p, hsa-miR-1185-2-3p, hsa-miR-383-5p, hsa-miR-95-5p, hsa-miR-8070, hsa-miR-342-3p, hsa-miR-302d-5p, hsa-miR-7106-3p, hsa-miR-5589-5p, hsa-miR-6778-5p, hsa-miR-1301-5p, hsa-miR-6748-3p, hsa-miR-486-3p, hsa-miR-939-5p,
hsa-miR-505-3p, hsa-miR-3151-5p, hsa-miR-222-5p, hsa-miR-4727-5p, hsa-miR-4439, hsa-miR-586, hsa-miR-374a-5p, hsa-miR-485-5p, hsa-miR-6780b-5p, hsa-miR-8085, hsa-miR-1247-3p, hsa-miR-8066, hsa-miR-597-5p, hsa-miR-133b, hsa-let-7b-5p, hsa-miR-6793-3p, hsa-miR-7703, hsa-miR-3605-3p, hsa-miR-548g-5p, hsa-miR-4722-3p, hsa-miR-450a-2-3p, hsa-miR-6769b-5p, hsa-miR-9500, hsa-miR-4644, hsa-miR-516b-5p,
hsa-miR-6813-5p, hsa-miR-556-3p, hsa-miR-571, hsa-miR-4751, hsa-miR-146a-3p, hsa-miR-4420, hsa-miR-1307-3p, hsa-miR-1468-3p, hsa-miR-595, hsa-miR-513a-3p, hsa-miR-4691-5p, hsa-miR-1297, hsa-miR-28-3p, hsa-miR-330-5p, hsa-miR-4772-3p, hsa-let-7c-5p, hsa-miR-4729, hsa-miR-6072, hsa-miR-575, hsa-miR-8056, hsa-miR-6513-3p, hsa-miR-4761-3p, hsa-miR-4673, hsa-miR-4745-5p, hsa-miR-8073,
hsa-miR-1298-5p, hsa-miR-181b-5p, hsa-miR-4477b, hsa-miR-1537-5p, hsa-miR-4509, hsa-let-7g-3p, hsa-miR-4659a-3p, hsa-miR-203a-5p, hsa-miR-5189-3p, hsa-miR-26a-5p, hsa-miR-378g, hsa-miR-6791-3p, hsa-miR-6757-3p, hsa-miR-7114-3p, hsa-miR-518f-5p, hsa-miR-92b-5p, hsa-miR-3144-5p, hsa-miR-3937, hsa-miR-890, hsa-miR-4314, hsa-miR-27a-5p, hsa-miR-4524b-5p, hsa-miR-101-5p, hsa-miR-5089-5p, hsa-miR-522-3p,
hsa-miR-8068, hsa-miR-410-5p, hsa-miR-6854-5p, hsa-miR-1246, hsa-miR-3130-5p, hsa-miR-4749-5p, hsa-miR-761, hsa-miR-4763-3p, hsa-miR-3616-3p, hsa-miR-6840-5p, hsa-miR-1288-5p, hsa-miR-4755-3p, hsa-miR-616-5p, hsa-miR-8052, hsa-miR-548p, hsa-miR-302f, hsa-miR-651-5p, hsa-miR-636, hsa-miR-615-3p, hsa-miR-612, hsa-miR-196a-3p, hsa-miR-6502-3p, hsa-miR-6751-3p, hsa-miR-378h, hsa-miR-34c-3p,
hsa-miR-520g-3p, hsa-miR-1538, hsa-miR-7112-5p, hsa-miR-486-5p, hsa-miR-5590-3p, hsa-miR-4524a-3p, hsa-miR-487a-5p, hsa-miR-1208, hsa-miR-1915-3p, hsa-miR-7150, hsa-miR-6729-3p, hsa-miR-1273h-5p, hsa-miR-6500-5p, hsa-miR-526b-5p, hsa-miR-6506-5p, hsa-miR-6765-3p, hsa-miR-4311, hsa-miR-502-3p, hsa-miR-377-5p, hsa-miR-4738-3p, hsa-miR-5010-5p, hsa-miR-4662b, hsa-miR-202-3p, hsa-miR-4781-3p, hsa-miR-1225-3p,
hsa-miR-4289, hsa-miR-6742-3p, hsa-miR-17-3p, hsa-miR-6837-5p, hsa-miR-302e, hsa-miR-31-5p, hsa-miR-664b-3p, hsa-miR-5693, hsa-miR-510-5p, hsa-miR-1178-3p, hsa-miR-151a-5p, hsa-miR-548ad-5p, hsa-miR-519c-3p, hsa-miR-3166, hsa-miR-4429, hsa-miR-654-5p, hsa-miR-3178, hsa-miR-642b-5p, hsa-miR-6731-3p, hsa-miR-2114-3p, hsa-miR-4275, hsa-miR-6727-3p, hsa-miR-6744-3p, hsa-miR-7159-3p, hsa-miR-3074-5p,
hsa-miR-1304-3p, hsa-miR-4320, hsa-miR-4458, hsa-miR-548z, hsa-miR-4272, hsa-miR-3194-3p, hsa-miR-4646-5p, hsa-miR-1273h-3p, hsa-miR-646, hsa-miR-190a-3p, hsa-miR-501-3p, hsa-miR-3650, hsa-miR-490-3p, hsa-miR-7151-3p, hsa-miR-6081, hsa-miR-7162-3p, hsa-miR-497-5p, hsa-miR-329-5p, hsa-miR-195-5p, hsa-miR-1229-3p, hsa-miR-4498, hsa-miR-20a-5p, hsa-miR-380-3p, hsa-miR-3167, hsa-miR-4295,
hsa-miR-539-3p, hsa-miR-541-3p, hsa-miR-4637, hsa-miR-3190-5p, hsa-miR-6738-3p, hsa-miR-4724-3p, hsa-miR-3974, hsa-miR-4499, hsa-miR-466, hsa-miR-4495, hsa-miR-767-5p, hsa-miR-7-2-3p, hsa-miR-450b-5p, hsa-miR-1269b, hsa-miR-556-5p, hsa-miR-4755-5p, hsa-miR-509-5p, hsa-miR-6791-5p, hsa-miR-4291, hsa-miR-6077, hsa-miR-4717-5p, hsa-miR-4536-3p, hsa-miR-7109-3p, hsa-miR-127-5p, hsa-miR-4691-3p,
hsa-miR-4447, hsa-miR-548bb-3p, hsa-miR-6780a-5p, hsa-miR-6508-3p, hsa-miR-548ae-3p, hsa-miR-518d-5p, hsa-miR-5187-5p, hsa-miR-937-5p, hsa-miR-6883-5p, hsa-miR-125a-3p, hsa-miR-1290, hsa-miR-4306, hsa-miR-6770-5p, hsa-miR-1-3p, hsa-miR-4726-3p, hsa-miR-1207-5p, hsa-miR-598-3p, hsa-miR-5585-5p, hsa-miR-1291, hsa-miR-596, hsa-miR-3136-5p, hsa-miR-4701-5p, hsa-miR-648, hsa-miR-513c-3p, hsa-miR-1304-5p,
hsa-miR-1252-3p, hsa-miR-3065-5p, hsa-miR-522-5p, hsa-miR-634, hsa-miR-4741, hsa-miR-499a-5p, hsa-miR-1253, hsa-miR-7152-3p, hsa-miR-6508-5p, hsa-miR-520a-3p, hsa-miR-548ar-3p, hsa-miR-4433b-3p, hsa-miR-4684-5p, hsa-miR-132-5p, hsa-miR-3189-3p, hsa-miR-6852-3p, hsa-miR-508-3p, hsa-miR-5196-3p, hsa-miR-423-3p, hsa-miR-4688, hsa-miR-297, hsa-miR-425-5p, hsa-miR-371a-5p, hsa-miR-5189-5p, hsa-miR-6088,
hsa-miR-6737-5p, hsa-miR-1914-5p, hsa-miR-3138, hsa-miR-6819-5p, hsa-miR-181c-5p, hsa-miR-3202, hsa-let-7f-5p, hsa-miR-22-3p, hsa-miR-5682, hsa-miR-502-5p, hsa-miR-10b-5p, hsa-miR-4723-5p, hsa-miR-6792-3p, hsa-miR-4778-5p, hsa-miR-3976, hsa-miR-5706, hsa-miR-4436a, hsa-miR-200c-5p, hsa-miR-3127-3p, hsa-miR-6833-3p, hsa-miR-455-3p, hsa-miR-6758-3p, hsa-miR-3126-5p, hsa-miR-1285-3p, hsa-miR-526b-3p,
hsa-miR-641, hsa-miR-6784-5p, hsa-miR-3664-3p, hsa-miR-16-5p, hsa-miR-33a-5p, hsa-miR-585-5p, hsa-miR-1245a, hsa-miR-1305, hsa-miR-1245b-5p, hsa-miR-146b-5p, hsa-miR-4701-3p, hsa-miR-6858-5p, hsa-miR-6737-3p, hsa-miR-5007-5p, hsa-miR-6893-5p, hsa-miR-6720-5p, hsa-miR-4418, hsa-miR-4767, hsa-miR-936, hsa-miR-223-3p, hsa-miR-149-5p, hsa-miR-6808-5p, hsa-miR-4709-3p, hsa-miR-1299, hsa-miR-34b-3p,
hsa-miR-6857-5p, hsa-miR-5089-3p, hsa-miR-8065, hsa-miR-205-5p, hsa-miR-6764-5p, hsa-miR-4695-5p, hsa-miR-4433a-5p, hsa-miR-4742-3p, hsa-miR-6089, hsa-miR-4731-5p, hsa-miR-548o-3p, hsa-miR-548n, hsa-miR-5572, hsa-miR-339-3p, hsa-miR-1261, hsa-miR-6721-5p, hsa-miR-3177-5p, hsa-miR-6765-5p, hsa-miR-3934-3p, hsa-miR-4700-5p, hsa-miR-573, hsa-miR-122b-3p, hsa-miR-5580-5p, hsa-miR-4650-5p, hsa-miR-668-3p,
hsa-miR-191-5p, hsa-miR-24-2-5p, hsa-miR-1293, hsa-miR-23a-3p, hsa-miR-4675, hsa-miR-3120-3p, hsa-miR-4762-5p, hsa-miR-302a-5p, hsa-miR-4436b-5p, hsa-miR-6880-5p, hsa-miR-6510-5p, hsa-miR-1226-5p, hsa-miR-100-3p, hsa-miR-27a-3p, hsa-miR-519a-5p, hsa-miR-491-5p, hsa-miR-523-5p, hsa-miR-6870-3p, hsa-miR-4294, hsa-miR-623, hsa-miR-4293, hsa-miR-6831-5p, hsa-miR-185-5p, hsa-miR-6846-5p, hsa-miR-6510-3p,
hsa-miR-3155b, hsa-miR-152-3p, hsa-miR-92b-3p, hsa-miR-1289, hsa-miR-6743-5p, hsa-miR-3617-5p, hsa-miR-5688, hsa-miR-8057, hsa-miR-5698, hsa-miR-6783-3p, hsa-miR-4328, hsa-miR-3616-5p, hsa-miR-3153, hsa-miR-493-3p, hsa-miR-548c-5p, hsa-miR-760, hsa-miR-875-3p, hsa-miR-4746-3p, hsa-miR-6822-5p, hsa-miR-7110-3p, hsa-miR-5587-3p, hsa-miR-4774-5p, hsa-miR-548t-5p, hsa-miR-4789-3p, hsa-miR-6878-3p,
hsa-miR-143-5p, hsa-miR-4510, hsa-miR-511-5p, hsa-miR-6878-5p, hsa-miR-3200-3p, hsa-miR-4281, hsa-miR-5585-3p, hsa-miR-4266, hsa-miR-4462, hsa-miR-877-5p, hsa-miR-4786-3p, hsa-miR-6797-5p, hsa-miR-3922-3p, hsa-miR-525-5p, hsa-miR-4756-3p, hsa-miR-330-3p, hsa-miR-371b-5p, hsa-miR-138-1-3p, hsa-miR-6851-5p, hsa-miR-376c-5p, hsa-miR-3149, hsa-miR-19b-3p, hsa-miR-1296-3p, hsa-miR-99a-5p, hsa-miR-1269a,
hsa-miR-6769a-5p, hsa-miR-5695, hsa-miR-4453, hsa-miR-532-3p, hsa-miR-5703, hsa-miR-143-3p, hsa-miR-527, hsa-miR-6809-5p, hsa-miR-2861, hsa-miR-544a, hsa-miR-5001-3p, hsa-miR-30c-1-3p, hsa-miR-6823-3p, hsa-miR-3141, hsa-miR-616-3p, hsa-miR-19a-5p, hsa-miR-548ap-3p, hsa-miR-378j, hsa-miR-548e-5p, hsa-miR-21-3p, hsa-miR-6804-5p, hsa-miR-6777-5p, hsa-miR-764, hsa-miR-298, hsa-miR-3915,
hsa-miR-3622b-3p, hsa-miR-29b-2-5p, hsa-miR-7160-5p, hsa-miR-4326, hsa-miR-320b, hsa-miR-4752, hsa-miR-4715-3p, hsa-miR-1282, hsa-miR-4760-5p, hsa-miR-484, hsa-miR-6788-3p, hsa-miR-5194, hsa-miR-5588-3p, hsa-miR-578, hsa-miR-4746-5p, hsa-miR-3913-5p, hsa-miR-4252, hsa-let-7c-3p, hsa-miR-23a-5p, hsa-miR-3925-5p, hsa-miR-4667-5p, hsa-miR-3622a-3p, hsa-miR-6871-3p, hsa-miR-545-5p, hsa-miR-4258,
hsa-miR-3685, hsa-miR-302d-3p, hsa-miR-181d-5p, hsa-miR-124-5p, hsa-miR-519e-5p, hsa-let-7g-5p, hsa-miR-3978, hsa-miR-6516-5p, hsa-miR-192-3p, hsa-miR-221-3p, hsa-miR-9-3p, hsa-miR-5584-5p, hsa-miR-4719, hsa-miR-3192-3p, hsa-miR-384, hsa-miR-3622a-5p, hsa-miR-6852-5p, hsa-miR-4492, hsa-miR-485-3p, hsa-miR-5008-5p, hsa-miR-324-3p, hsa-miR-558, hsa-miR-3689a-3p, hsa-miR-216a-5p, hsa-miR-3909,
hsa-miR-517c-3p, hsa-miR-3183, hsa-miR-579-3p, hsa-miR-4640-5p, hsa-miR-2467-3p, hsa-miR-6806-3p, hsa-miR-302b-5p, hsa-miR-3137, hsa-miR-6881-3p, hsa-miR-658, hsa-miR-8064, hsa-miR-627-3p, hsa-miR-6875-5p, hsa-miR-548ab, hsa-miR-1248, hsa-miR-6782-5p, hsa-miR-375-3p, hsa-miR-6774-5p, hsa-miR-4723-3p, hsa-miR-488-5p, hsa-miR-520g-5p, hsa-miR-1294, hsa-miR-3151-3p, hsa-miR-6857-3p, hsa-miR-6812-5p,
hsa-miR-548ay-5p, hsa-miR-873-3p, hsa-miR-3614-3p, hsa-miR-6864-5p, hsa-miR-186-3p, hsa-miR-6836-3p, hsa-miR-4519, hsa-miR-1286, hsa-miR-150-5p, hsa-miR-7110-5p, hsa-miR-3064-3p, hsa-miR-552-3p, hsa-miR-24-1-5p, hsa-miR-200c-3p, hsa-miR-3928-5p, hsa-miR-6736-3p, hsa-miR-3116, hsa-miR-3659, hsa-miR-608, hsa-miR-6867-3p, hsa-miR-1234-3p, hsa-miR-4302, hsa-miR-4732-3p, hsa-miR-3121-3p, hsa-miR-3619-5p,
hsa-miR-363-5p, hsa-miR-7160-3p, hsa-miR-744-5p, hsa-miR-376c-3p, hsa-miR-4524b-3p, hsa-miR-6820-5p, hsa-miR-3664-5p, hsa-miR-4707-5p, hsa-miR-599, hsa-miR-1295a, hsa-miR-1914-3p, hsa-miR-7977, hsa-miR-10a-3p, hsa-miR-518c-5p, hsa-miR-6069, hsa-miR-5192, hsa-miR-3176, hsa-miR-6868-3p, hsa-miR-515-5p, hsa-miR-495-3p, hsa-miR-211-5p, hsa-miR-218-5p, hsa-miR-5701, hsa-miR-29a-3p, hsa-miR-570-5p,
hsa-miR-6810-3p, hsa-miR-3936, hsa-miR-1237-5p, hsa-miR-6798-5p, hsa-miR-3613-3p, hsa-miR-1266-5p, hsa-miR-431-5p, hsa-miR-3672, hsa-miR-4278, hsa-miR-548bb-5p, hsa-miR-3121-5p, hsa-miR-519d-3p, hsa-miR-640, hsa-miR-4704-5p, hsa-miR-4694-3p, hsa-miR-7112-3p, hsa-miR-3191-3p, hsa-miR-5582-5p, hsa-miR-4269, hsa-miR-3692-5p, hsa-miR-6755-5p, hsa-miR-4494, hsa-miR-6890-3p, hsa-miR-653-5p, hsa-miR-6504-3p,
hsa-miR-32-5p, hsa-miR-4696, hsa-miR-1976, hsa-miR-4483, hsa-miR-6716-3p, hsa-miR-615-5p, hsa-miR-4777-3p, hsa-miR-4506, hsa-miR-432-5p, hsa-miR-6889-5p, hsa-miR-2053, hsa-miR-711, hsa-miR-7156-3p, hsa-miR-1321, hsa-miR-517a-3p, hsa-miR-7109-5p, hsa-miR-3130-3p, hsa-miR-4423-5p, hsa-miR-6732-5p, hsa-miR-663a, hsa-miR-6799-5p, hsa-miR-550b-2-5p, hsa-miR-339-5p, hsa-miR-6750-5p, hsa-miR-1233-3p,
hsa-miR-8084, hsa-miR-6735-3p, hsa-miR-320e, hsa-miR-6787-5p, hsa-miR-6811-5p, hsa-miR-4647, hsa-miR-548an, hsa-miR-1203, hsa-miR-664a-3p, hsa-miR-765, hsa-miR-455-5p, hsa-miR-6513-5p, hsa-miR-153-3p, hsa-miR-6773-3p, hsa-miR-6789-5p, hsa-miR-5681a, hsa-miR-4522, hsa-miR-4794, hsa-miR-6778-3p, hsa-miR-6741-5p, hsa-miR-8089, hsa-miR-3156-5p, hsa-miR-6824-5p, hsa-miR-548y, hsa-miR-4512,
hsa-miR-3155a, hsa-miR-4652-3p, hsa-miR-3142, hsa-miR-6887-5p, hsa-miR-4740-3p, hsa-miR-128-3p, hsa-miR-4524a-5p, hsa-miR-6086, hsa-miR-363-3p, hsa-miR-493-5p, hsa-miR-106b-5p, hsa-miR-1255b-2-3p, hsa-miR-661, hsa-miR-449b-3p, hsa-miR-6766-5p, hsa-miR-889-5p, hsa-miR-125a-5p, hsa-miR-4434, hsa-miR-5787, hsa-miR-4632-5p, hsa-miR-548as-3p, hsa-miR-6833-5p, hsa-miR-7161-3p, hsa-miR-2116-5p, hsa-miR-181b-3p,
hsa-miR-512-5p, hsa-miR-432-3p, hsa-miR-887-5p, hsa-miR-6802-3p, hsa-miR-545-3p, hsa-miR-4666a-3p, hsa-miR-519b-3p, hsa-miR-6834-5p, hsa-miR-569, hsa-miR-211-3p, hsa-miR-4781-5p, hsa-miR-4710, hsa-miR-513b-5p, hsa-miR-199b-3p, hsa-miR-6499-5p, hsa-miR-4464, hsa-miR-92a-3p, hsa-miR-148a-5p, hsa-miR-6835-3p, hsa-miR-4500, hsa-miR-3145-3p, hsa-miR-320d, hsa-miR-4714-3p, hsa-miR-4708-3p, hsa-miR-3686,
hsa-miR-424-5p, hsa-miR-3186-5p, hsa-miR-548al, hsa-miR-372-3p, hsa-miR-5003-3p, hsa-miR-3120-5p, hsa-miR-4313, hsa-miR-3614-5p, hsa-miR-3609, hsa-miR-223-5p, hsa-miR-1284, hsa-miR-3934-5p, hsa-miR-5087, hsa-miR-4497, hsa-miR-4679, hsa-miR-3680-3p, hsa-miR-520b-3p, hsa-miR-567, hsa-miR-660-5p, hsa-miR-30a-3p, hsa-miR-4663, hsa-miR-577, hsa-miR-26a-2-3p, hsa-miR-591, hsa-miR-5697,
hsa-miR-6782-3p, hsa-miR-182-3p, hsa-miR-3663-5p, hsa-miR-193b-3p, hsa-miR-4643, hsa-miR-548a-3p, hsa-miR-8069, hsa-miR-4503, hsa-miR-3972, hsa-miR-5010-3p, hsa-miR-4297, hsa-miR-151b, hsa-miR-5683, hsa-miR-4528, hsa-miR-4782-5p, hsa-miR-665, hsa-miR-1276, hsa-miR-4648, hsa-miR-30d-5p, hsa-miR-135b-3p, hsa-miR-373-5p, hsa-miR-874-3p, hsa-miR-7154-5p, hsa-miR-4639-5p, hsa-miR-3187-3p,
hsa-miR-3973, hsa-miR-6728-3p, hsa-miR-548h-5p, hsa-miR-1283, hsa-miR-3182, hsa-miR-4325, hsa-miR-4514, hsa-miR-29b-3p, hsa-let-7a-2-3p, hsa-miR-7851-3p, hsa-miR-7152-5p, hsa-miR-1281, hsa-miR-4307, hsa-miR-5002-3p, hsa-miR-4699-5p, hsa-miR-770-5p, hsa-miR-557, hsa-miR-6874-5p, hsa-miR-7704, hsa-miR-580-3p, hsa-miR-4690-3p, hsa-miR-548ax, hsa-miR-3161, hsa-miR-671-5p, hsa-miR-496,
hsa-miR-487b-3p, hsa-miR-4777-5p, hsa-miR-3150b-3p, hsa-miR-6892-3p, hsa-miR-4441, hsa-miR-3122, hsa-miR-4632-3p, hsa-miR-1908-5p, hsa-miR-195-3p, hsa-miR-590-3p, hsa-miR-6754-5p, hsa-miR-6805-5p, hsa-miR-30b-3p, hsa-miR-1827, hsa-miR-6763-3p, hsa-miR-4655-5p, hsa-miR-30a-5p, hsa-miR-4711-3p, hsa-miR-4284, hsa-miR-523-3p, hsa-miR-449a, hsa-miR-3136-3p, hsa-miR-105-5p, hsa-miR-576-5p, hsa-miR-6500-3p,
hsa-miR-3908, hsa-miR-1295b-3p, hsa-miR-218-2-3p, hsa-miR-27b-3p, hsa-miR-4256, hsa-miR-548ae-5p, hsa-miR-3175, hsa-miR-4304, hsa-miR-4753-3p, hsa-miR-582-5p, hsa-miR-340-3p, hsa-miR-4444, hsa-miR-4451, hsa-miR-1237-3p, hsa-miR-6090, hsa-miR-4657, hsa-miR-4784, hsa-miR-383-3p, hsa-miR-617, hsa-miR-6841-3p, hsa-miR-4736, hsa-miR-194-5p, hsa-miR-4645-3p, hsa-miR-1205, hsa-miR-6788-5p,
hsa-miR-6807-5p, hsa-miR-4739, hsa-miR-1227-3p, hsa-miR-506-5p, hsa-miR-126-5p, hsa-miR-7106-5p, hsa-miR-28-5p, hsa-miR-3187-5p, hsa-miR-3177-3p, hsa-miR-296-5p, hsa-miR-7114-5p, hsa-miR-4638-5p, hsa-miR-660-3p, hsa-miR-6861-5p, hsa-miR-8071, hsa-miR-4660, hsa-miR-548j-3p, hsa-miR-4668-5p, hsa-miR-5590-5p, hsa-miR-130a-3p, hsa-miR-4633-3p, hsa-miR-3148, hsa-miR-222-3p, hsa-miR-4689, hsa-miR-335-3p,
hsa-miR-6877-3p, hsa-miR-625-5p, hsa-miR-1204, hsa-miR-3918, hsa-miR-6715b-5p, hsa-miR-4649-3p, hsa-miR-138-2-3p, hsa-miR-412-3p, hsa-miR-4722-5p, hsa-miR-6818-5p, hsa-miR-338-5p, hsa-miR-6787-3p, hsa-miR-376b-5p, hsa-miR-1302, hsa-miR-4309, hsa-miR-939-3p, hsa-miR-6856-3p, hsa-miR-128-2-5p, hsa-miR-4303, hsa-miR-548ag, hsa-miR-187-5p, hsa-miR-5691, hsa-miR-378i, hsa-miR-4711-5p, hsa-miR-7155-3p,
hsa-miR-26b-3p, hsa-miR-6763-5p, hsa-miR-1292-3p, hsa-miR-3184-5p, hsa-miR-6875-3p, hsa-miR-6818-3p, hsa-miR-215-5p, hsa-miR-4665-5p, hsa-miR-4537, hsa-miR-6769b-3p, hsa-miR-365b-5p, hsa-miR-4695-3p, hsa-miR-4667-3p, hsa-miR-4713-5p, hsa-miR-371b-3p, hsa-miR-106a-3p, hsa-miR-532-5p, hsa-miR-935, hsa-miR-8080, hsa-miR-4525, hsa-miR-6734-3p, hsa-miR-7974, hsa-miR-6742-5p, hsa-miR-2276-3p, hsa-miR-5581-5p,
hsa-miR-199a-3p, hsa-miR-449b-5p, hsa-miR-5699-5p, hsa-miR-296-3p, hsa-miR-4518, hsa-miR-205-3p, hsa-miR-718, hsa-miR-125b-2-3p, hsa-miR-624-5p
